GO term: cellular detoxification of cadmium ion
Species: Gallus gallus
Database: Gene Ontology annotations
Description: Any process that reduces or removes the toxicity of cadmium cations in a cell. These include transport of cadmium cations away from sensitive areas and to compartments or complexes whose purpose is sequestration.
Identifier: GO:0098849
Parent terms: is a detoxification of cadmium ion; is a cellular detoxification of metal ion; part of cellular response to cadmium ion
Aspect: biological process
Evidence codes: IEA electronic annotation; IGI genetic interaction

Genes annotated directly (3):
- SLC39A8 (solute carrier family 39 member 8): involved in, IEA
- SLC11A1 (solute carrier family 11 member 1): involved in, IGI with UniProtKB:P38356 PMID:17932044
- ABCB6 (ATP binding cassette subfamily B member 6): involved in, IEA
